Gene list: LINC01796
Species: Homo sapiens
Database: Enrichr library lncHUB lncRNA Co-Expression
Set type: genes whose expression correlates most with the named gene across public RNA-seq samples
Resource: https://amp.pharm.mssm.edu/lnchub/

Genes (100):
AGO3 ANKAR ANKRD36 ANKRD36B ANKRD61 ARID1B ARL17A ARL17B ATAD2B ATAD5 BAZ2B BIRC6 BTBD18 C6orf163 CCDC200 CD160 CD96 CHST12 CNTRL EBLN2 FAM186B GAB3 GCNT7 GPR174 GPR52
HSH2D INO80D ITGA4 KMT2A KMT2C LRRC37A LRRC37A2 LRTM3 MACROH2A1 MGA MIS18BP1 MPHOSPH9 MYCBP2 N4BP2L2 NKTR NPIPB5 NPIPB8 NPIPB9 NUTM2G OCLM OGT OR13C3 OR13C4 OR13C9 OR13D1
PDE7A PHIP POU5F2 PROX2 RC3H1 RSKR S100PBP S100Z SHPRH SLC60A2 SMG1 SPDYE1 SPDYE16 SPDYE2 SPDYE21 SPDYE2B SPDYE3 SPDYE5 SPDYE6 SPDYE8 SPDYE9 SPN TAMM41 TAS2R13 TAS2R19
TAS2R20 TAS2R3 TAS2R30 TAS2R31 TAS2R4 TAS2R43 TAS2R46 TAS2R50 TEC TNRC6B TSSK4 TUT4 TYW5 VPS13C ZMYM6 ZNF141 ZNF207 ZNF26 ZNF451 ZNF460 ZNF66 ZNF70 ZNF808 ZNF81 ZNF852
